# measles

Organism: Xenopus tropicalis
Source: Alliance of Genome Resources disease annotations
Evidence codes: IEA electronic annotation

A viral infectious disease that results in infection located in skin, has material basis in Measles virus (Morbillivirus hominis), which is transmitted by contact with oronasal secretions, or semen of an infected person. The infection has symptom fever, has symptom cough, has symptom coryza, has symptom conjunctivitis, and has symptom maculopapular, erythematous rash.

Associated genes (2):
- b2m (beta-2-microglobulin): marker via orthology, IEA based on B2M (Hsa)
- muc1 (mucin 1, cell surface associated): marker via orthology, IEA based on MUC1 (Hsa)

Further genes annotated to more specific terms (7):
- ace (angiotensin I converting enzyme)
- ifnl3 (interferon lambda 3 gene 1)
- ifnl3.4 (interferon lambda 3 gene 4)
- LOC100329164 (interferon lambda3)
- LOC101734074 (interferon lambda-3)
- LOC101734966 (interferon lambda-3)
- tyrobp (transmembrane immune signaling adaptor TYROBP)

Identifier: DOID:8622
Synonyms: morbilli; rubeola
Parent terms: is a Morbillivirus Infections
Child terms with annotated genes: subacute sclerosing panencephalitis (7)
